# negative regulation of conjugation with zygote

Organism: Schizosaccharomyces pombe
Source: Gene Ontology annotations
Aspect: biological process
Evidence codes: IMP mutant phenotype

A process that prevents a zygote from fusing an additional cell.

Genes annotated directly (3):
- mat1-Mi (M-specific transcription factor Mi): involved in, IMP PMID:30089908
- mei2 (RNA-binding protein Mei2): involved in, IMP PMID:30089908
- mei3 (meiosis inducing protein Mei3;protein Mei3): involved in, IMP PMID:30089908

Identifier: GO:0140538
Parent terms: is a negative regulation of conjugation with cellular fusion
